negative regulation of skeletal muscle hypertrophy
Rattus norvegicus, Gene Ontology annotations

Any process that stops, prevents or reduces the frequency, rate or extent of skeletal muscle hypertrophy.

Identifier: GO:1904205
Synonyms: down regulation of skeletal muscle hypertrophy; down-regulation of skeletal muscle hypertrophy; downregulation of skeletal muscle hypertrophy
Parent terms: is a negative regulation of muscle hypertrophy; is a negative regulation of muscle adaptation; is a regulation of skeletal muscle hypertrophy
Regulates: negatively regulates skeletal muscle hypertrophy
Aspect: biological process
Evidence codes: IEA electronic annotation; ISO sequence orthology

Genes annotated directly (1):
- Igfbp5 (insulin-like growth factor binding protein 5): involved in, IEA; ISO
